NYAP2
Homo sapiens, miEAA, miRTarBase mature

microRNAs (21):
- hsa-miR-578
- hsa-miR-522-3p
- hsa-miR-2276-3p
- hsa-miR-1304-3p
- hsa-miR-4726-3p
- hsa-miR-6736-3p
- hsa-miR-4695-3p
- hsa-miR-6787-3p
- hsa-miR-224-3p
- hsa-miR-4799-5p
- hsa-miR-526b-5p
- hsa-miR-4694-3p
- hsa-miR-6764-5p
- hsa-miR-382-5p
- hsa-miR-6890-3p
- hsa-miR-4780
- hsa-miR-1306-5p
- hsa-miR-5579-5p
- hsa-miR-1915-3p
- hsa-miR-495-5p
- hsa-miR-6840-3p
